# NTT (Noncoding transcript in T cells)

Organism: Homo sapiens
Source: LncTarD

Positively regulated targets (1):
- PBOV1 (prostate and breast cancer overexpressed 1): Rheumatoid arthritis, transcriptional regulation, cell cycle(-);cell differentiation(+); PMID 30231487
